# distal myopathy with rimmed vacuoles

Organism: Homo sapiens
Source: Rat Genome Database disease ontology annotations
Evidence codes: IAGP association of genotype and phenotype

A distal myopathy that is characterized by adult onset of muscle weakness affecting the distal upper and lower limbs, which may result in walking difficulties, as well as proximal weakness of the shoulder girdle muscles and that has material basis in by heterozygous mutation in the SQSTM1 gene on chromosome 5q35.

Genes annotated directly (2):
- GNE (glucosamine (UDP-N-acetyl)-2-epimerase/N-acetylmannosamine kinase): IAGP from ClinVar PMID:24027297; IAGP from ClinVar PMID:25617006; IAGP from ClinVar PMID:25741868; 1 more
- SQSTM1 (sequestosome 1): IAGP from OMIM; IAGP from ClinVar PMID:21073987; IAGP from ClinVar PMID:25741868

Identifier: DOID:0081363
Synonyms: distal myopathy, with or without rimmed vacuoles
Parent terms: is a autosomal dominant disease; is a distal myopathy
